Organism: Homo sapiens
Source: Harmonizome dataset DepMap CRISPR Gene Dependency
Set type: cell line
Association: gene-cell line associations by sensitivity of cell line to gene knockdown
Measurement: relative cell proliferation

Genes (1731):
SUN1, APP, RETREG2, PPDPF, ZDBF2, GMNC, SYCP2, MAPK9, RUBCN, TRIML2, SDHAF3, PARP15, RBM24, KNDC1, SENP5, PLP2, CNPPD1, ORMDL1, CMC4, HS3ST3A1, SCRG1, SCGB3A1, SLC6A5, TCL1B, RESP18,
CDK5R2, ERC1, MLPH, PNPLA3, ZNF84, NKX6-2, COL21A1, NAXD, N4BP2L1, GAL3ST2, GSTA3, FGF22, PALLD, KCTD20, LRRN1, JPH2, AMOT, FN3KRP, DEGS2, LRPAP1, LHPP, CFI, NTN3, RAB40B, HAO1,
IRF7, FN3K, CCDC110, SPRN, NEUROD1, MYOM2, RSF1, SHC2, MAN1A1, MFF, FZD2, LCNL1, PJVK, OPN1SW, MAGOHB, CACUL1, TMLHE, PPP1R16A, ASRGL1, NPHP3, MYADML2, ABCA6, DNAH14, SELENOO, SH2D3C,
POTED, APBB3, MOSPD3, CD83, ADH4, ANHX, PARK7, QKI, GRIN2C, ADAM33, CLCN4, SLC24A3, PYCR1, ETFDH, DYRK2, ZDHHC9, DLEU7, CARD14, RNF208, KIAA0930, NAPEPLD, C6orf120, ZNF320, TCEA2, SATB1,
GPER1, PDYN, CBX2, STX12, HAND2, GALR2, MAP3K13, MYT1, SIAH2, SMOC2, SLC11A1, PALD1, ENDOV, D2HGDH, CACNA1B, ZNF512B, CXCL11, PCDHB5, FOXJ1, ABCB6, ARL6IP5, PGAM5, FAT1, SLC36A3, DCST1,
PDLIM3, ZBTB34, DCUN1D1, FRMD7, SDF4, MEP1A, SGCZ, PATE4, ELFN1, EBPL, DRC1, PRR23A, FGFRL1, TMEM273, GUSB, CHRNA1, NOTUM, NUDT1, PTCD2, CCK, BLOC1S4, MAPK8IP3, STARD10, ARHGDIA, TUBA4A,
QTGAL, ADAM21, DNPEP, MIER2, LINGO3, NEU4, ANKRD9, VEGFB, CCN2, ACTRT1, GRM6, TRABD, RMND5B, EBF3, GPR171, CD300LG, FYTTD1, CPSF4L, IGFBPL1, CTSK, BOK, GATA2, TTPA, FAM153A, CERK,
HDX, C1QL3, KCNE5, SCLY, GBA1, NLRP13, EHBP1, TOR1B, TPD52L2, RGS7, MAB21L4, TRIM41, SLC22A6, THEM4, DGKA, ATP8B2, FBXW8, HSD17B8, UBXN1, TMEM235, AREG, SNX13, BTBD2, OTOF, C6orf89,
IFNA6, IQCK, PTGDS, TBX20, SLC6A13, ANKRD33, APPBP2, BIRC7, SSUH2, ZNF700, ADM5, PAIP1, AVPI1, FUT8, ZSWIM4, CBLIF, APH1B, ZNF891, CALCB, CILP2, SOX18, ADGRA1, PSG3, KCNH8, PMS1,
PIAS4, CXCR2, UGT1A10, CAMK2N2, ASB11, NTMT1, KLHDC3, ZNF670, ZNF596, USP26, SLC17A5, IFI27L2, C2CD4C, MAGI1, PIH1D1, GRN, AFF4, DZIP1, CMKLR2, TNFRSF4, CREB1, EPHA10, DRC8, CNTNAP4, ANK3,
UNCX, GALNT9, DES, MAB21L2, TLX1, IPO4, KIRREL2, TMEM126B, KISS1R, CIMAP1D, MADCAM1, ZNF415, BCL2, MTA3, DEFB136, MTX1, HR, PXMP2, C1QB, ALS2, APC2, LMTK1, F12, KLK10, SPART,
GPSM1, MDH1B, CARMIL2, PRRG3, ARFGAP1, ATG16L2, UPK1B, MAP1LC3B2, CHST12, MMP21, PUSL1, LAMB3, BMPR1B, USH1G, TMX4, CYP46A1, TMEM187, PTGR2, SNCB, PTGIS, DGAT2, SLC27A3, ZNF532, TACC2, NTSR1,
PNPLA5, FAM174B, FBRSL1, CYP11B1, CCNYL1, NLRP3, CPO, IDH3G, CST6, TSPO, SPMIP4, LTC4S, BEX1, KRTAP5-2, TRIM67, PSD2, PGGHG, PURA, HINT3, CELA3B, PGLYRP3, ABCA7, LRP5, ESPNL, TRIM4,
FAM163B, GZMM, TARS3, LAMTOR5, EFEMP2, CEP128, PLSCR5, KDM2B, C8orf82, MAGEB4, ASB10, MBD3, NOXO1, MAMDC4, TBC1D17, TPSAB1, ATG5, RHBDD2, GNA12, CTSF, ANKRD42, ERMARD, PPM1M, ADGRD1, SMAD4,
RNFT1, FLT4, GBX1, TST, HK3, ENOX2, DRC4, ENPP1, SDK2, KIAA0319L, KCTD7, RNF2, KRT77, IGF2BP1, IRAK2, EFCAB6, CTNS, SELENOI, SIM1, AFP, FSCN2, CHRNE, PEMT, PROSER2, NIPAL1,
S100A6, KCTD1, IL12B, NEK11, CD47, ARHGEF11, DCAF4L1, ITPR1, TMC6, STK25, BOLL, DEFB113, IL17RB, UTS2R, KIF19, PCGF1, SAMD11, CDCP1, C2orf66, SPRYD7, CANX, ARID1B, PALM, MANEAL, PCDHB13,
QSOX2, PHOX2A, OSBPL1A, GRID2IP, SEMA3E, ITGB1BP1, STX1A, NADSYN1, NINJ2, NMB, GRAMD4, DAGLB, MFSD11, MSRB3, MIXL1, ABHD5, HS3ST4, INPP5B, FSCN1, SERPINA11, IQSEC3, GPR26, CHSY1, PTF1A, TM4SF19,
HOXB3, IL1RAPL1, ENPP6, ADAMTS17, CYBC1, HPDL, PSAPL1, PTGES, TBKBP1, PIGC, NGEF, EFCC1, RABL2B, RETNLB, GP9, MCM9, LIM2, TMEM176A, GPHA2, CTLA4, INPPL1, SECTM1, ERICH1, TGIF2, RUSC1,
SCUBE1, PYGB, FEV, PCDHB8, DPYSL3, CBY3, TDRD7, AMBN, SPTA1, DGCR6, DACT2, EMC8, ADAMTSL2, DNM1, TMEM219, SLC35D3, C4orf51, LRP8, SH2D7, CD34, MAFG, MYCN, WSB2, SAMD10, GPC4,
PLXNA1, RASD2, AIMP2, NRXN2, HOXC12, HOXB2, MPG, MIB2, B4GALNT2, ATG12, SALL3, SETD6, AAMDC, GATA3, TMEM129, SLC30A8, TTC14, RAB6B, GLG1, UBE2F, LY6G5B, FBXL5, AIFM2, KLHL15, C8orf48,
SMAP1, DISC1, KTN1, MFGE8, S100A4, LGALS3BP, SCNN1D, TOR4A, CD28, TMEM233, FUCA2, SLC22A16, TRIM6, HES4, SIRT7, LMAN2, GGA3, ABHD16B, ZNF813, SERP1, MB21D2, IDS, PPY, TMEM198, TRIM7,
POGK, MAP6D1, MPV17, FMN2, TRIM16, FARP2, ANK2, DAPK3, TENT5C, ABCB9, FREM1, S100B, SH3RF1, JCHAIN, AGK, TBC1D16, KCNK7, KCNC3, TCTN2, PXYLP1, KLRF1, ZNF793, MYRF, TMCC2, PKLR,
DPYSL4, OTX1, RHD, DENND6B, CAVIN2, PREP, AGPAT2, BTBD17, MFSD6L, RAB40AL, DNAJC4, COL6A1, SPATC1L, XYLB, ZNF331, NT5C1B, CORT, OTOG, OSGIN1, MICU3, MAGEB18, ENOSF1, CD300C, PTPN22, GAMT,
MMP17, TCF20, HPS6, DEF8, UIMC1, PRR29, FAM151A, FGF2, THSD1, IL9R, UBLCP1, SDR9C7, ADH1A, BBOX1, ATG4C, GPRIN1, ZNRF1, TGM3, TNFRSF10C, HDAC5, PPEF1, CLOCK, ULK1, CATSPERQ, SLC45A3,
STK32B, PPP6R2, BLOC1S1, PTK6, SUV39H1, SAC3D1, SGSH, NUCB1, ANKMY1, RBM44, MC2R, TMEM259, FGFBP2, NPEPL1, ZC3H14, CHAMP1, CNOT12, SLC35E2B, IP6K2, RPUSD1, LMTK3, CCDC88C, TMEM39A, LIN28B, PDE1B,
THEM6, MGMT, BCLAF3, TRIM47, KLHL17, RASGEF1B, MCUR1, ASB18, CYGB, TRIM52, COL16A1, ZNF879, MEX3D, TRIM13, FAM174C, LMBRD1, ARL11, PRDM7, CIMAP1B, LRTM1, TMEM132A, CABP1, PLEKHA4, CNTNAP5, ZNF804A,
C5orf47, HLA-DPB1, B4GALNT3, ADAMTSL5, UPP2, SLC17A7, MMP9, ANKRD13D, PDIA2, ZNF408, MED13, PLA2G4A, TENM3, ABLIM3, HOXD11, MSI1, CUL4A, ADPRH, IGF2BP2, PAXX, IGFL1, THSD7A, FBLN1, ELANE, THBS2,
KAT6A, PHF2, SLC7A14, LPAR5, CLDN12, R3HCC1, PYCR3, CAMKK2, TMEM170B, TBX21, TMC8, SULT4A1, DIABLO, OTUB1, LFNG, HMBOX1, DPP7, WIPI2, RPS6KB1, TEX36, GDF11, MDH1, ZKSCAN1, PRKCA, SCN1A,
FAM216B, HIP1, MAP1A, ARHGAP26, HLA-DQB2, EXD2, RUNDC3A, SLC2A14, TMEM141, NAGS, FUT6, MEA1, BLM, FOXN3, USP54, SLC25A39, FMR1NB, PRELID3A, KCNAB2, ARRDC5, FOXK2, SOST, HACD1, TEPSIN, FABP12,
CNFN, KLF9, CALCRL, PPP1R27, DMPK, BTNL9, SMLR1, SLC2A4RG, ROPN1L, CTSE, AK8, DNAH6, FGF19, MAF, YY1AP1, PTPRG, GNG7, CEBPG, DHX40, ADAMTSL4, TIGD5, DUS1L, OGFOD3, ANKRD2, HLA-DOA,
ST3GAL5, ISL1, DNAJA2, OSGIN2, PLCH2, HHIPL2, ACVR2B, SLC25A4, CARNS1, BCAS3, ADAM23, TRAPPC9, RHBDD3, CLEC4C, TNFRSF25, TMEM267, ADCY2, TESC, KRT3, GMEB2, ZEB1, CDA, OLA1, ZNF704, MAP3K5,
GRIK3, HDAC10, PLEKHG5, RXFP4, MSL2, CTDSP2, FLT1, SERPINA5, HPGD, LKAAEAR1, C4orf46, ENAH, PQBP1, CYBA, TDRD9, SOX30, ELFN2, GLRA3, TTLL4, BRD1, ZNF250, GLRB, BHLHA9, FOXI2, LCN12,
SMARCC1, GRIK2, ITGAE, PRMT9, MGAT5B, SLC30A10, ME1, ACR, CDH12, IFI27L1, CENPO, RNF128, ZNF696, SLC66A2, KRTAP20-2, MOB1B, TDP2, MAN1B1, PSCA, DRC3, DCST2, RNF130, IL20RB, SMIM21, SLC45A1,
ABCB4, HBM, STK32C, DUSP13B, DNMT3A, NOD1, DLG2, C15orf62, TTC9, ETV4, PRKAG3, ZNF467, CD4, OCRL, FBXL18, INSYN2B, ZACN, ENTREP3, PARVG, ANXA9, NONO, PIGK, CLDN1, CELF6, PCDHB14,
SCAF4, POLD4, DCXR, KLHDC8B, DLK1, SNORC, LCA5, ARMC3, EFNA2, IGLL1, CHST14, TNK2, CHKB, STK16, MAN2B2, BAG1, TBL2, XKR6, CRYGB, WDR37, ADGRF3, SLC5A9, SPATA21, PPIL6, AIRE,
TRPC4, DCHS1, NOD2, CLTB, VCF2, CLDN5, SOCS2, GAREM2, DENND5A, PLB1, GALNTL6, HLA-A, SLC2A6, XKRX, CNIH3, EXO1, ABRAXAS1, CXCL6, DLL4, FREM2, SLCO4A1, TANC2, PRRT3, MYO1C, THAP4,
DNASE1L1, PAOX, CPT1B, ZNF814, HTR3C, ADRA1D, LRAT, UBE3D, TNFRSF18, RANBP9, CARTPT, RAB24, NRARP, THAP3, TTYH2, CDK10, CHAC2, CYP2C9, BTBD1, TMEM121, MYO16, ST6GAL1, MIIP, ARSI, HOXD8,
APOC1, MAD1L1, VPS33B, GPC2, LRFN4, FGFR3, ADCYAP1, ASIC1, DOK3, MDM4, BTBD7, PAX7, SLC27A4, CHCHD10, HOXC9, ARID3C, GON4L, NELL1, CFD, UBE2Q1, CEP295NL, C8orf33, KDM1A, PTPN9, YWHAG,
KCNJ13, KLHL36, CCDC83, NPHS1, ECEL1, PRR14L, CACNA1E, ACER3, PI4K2A, ABL2, OGA, NOTCH4, NAXE, PRPSAP2, GRM8, CABP2, TAS1R3, RAD51AP1, UTF1, GMEB1, PTPN21, TEX38, ZNF581, KIF22, BRPF1,
CHST15, YIF1A, CCDC40, MORF4L1, SNX29, AVPR1A, LRRC71, AP3D1, OSBPL2, PTGES2, GNA11, CDH19, GCGR, MPP2, HCN4, HPCAL1, DYM, RNASE6, HEXA, KCTD12, TERT, NEU3, FGF8, CNST, MAPKAPK2,
CASTOR2, CABLES2, MTNAP1, IFT74, RAC3, NUDT6, AAAS, SMIM3, XPNPEP3, PRF1, BCOR, DNAL4, ZBTB42, EBF1, PGBD2, TCFL5, ANKRD37, WSCD2, CFAP45, MICB, B4GALT7, RAB13, AJM1, PWWP2B, WWC1,
TLCD2, RFNG, CENPV, SLC22A5, CD5L, ZNF835, SNX27, CNGA4, DNASE1, PRR18, MPPED1, NKAIN4, SAFB, MLYCD, PRM2, NANOS1, SLC25A10, TMC2, COL20A1, CST4, RFLNA, MFSD6, PIM1, GALNT8, DRAM1,
GPX3, NRG3, FHDC1, LY6E, ID4, COX8A, IQCF6, IFNA10, NETO2, VPS37D, HELT, GLIS3, VSIG10L, SUMO1, STUB1, CTBP2, TBX10, SOWAHD, GATAD2B, SDHAF1, THAP5, ZBTB46, NPVF, SENP8, STC2,
GPBAR1, AP5Z1, HTR2A, CPLX1, FRAT1, EIF3K, P4HB, RAB28, NDNF, LOC105375355, USP17L10, MATR3, RNF19A, OAZ2, KRTCAP2, TMC4, SEPHS1, IL5, KCNK1, MLLT11, SH3PXD2B, CASKIN2, DNAAF19, EFHD2, COL14A1,
ST3GAL2, IL11RA, C5orf52, SLC75A1, CHST13, UNC80, ZNF683, CLEC12B, CYB561, SCARF2, EXOC4, NYX, NOXRED1, LRRC45, SIPA1L1, TPRN, NR4A1, MUC20, LRRC42, AEBP2, ATP5MGL, DPEP1, GALNT1, IL6R, KDM5A,
UCN2, ZSCAN5A, CSNK1D, CLK3, NFAM1, NPB, NTNG1, SELENOH, CFAP263, XAGE3, NICN1, ENPP7, CLSTN2, PRTN3, ADRA2C, NDFIP1, PSD, CIROZ, DRAXIN, ACD, DAZAP2, LYZL4, CENPF, FNDC10, HUS1B,
CLPS, APTX, APCS, SLC25A51, ACAD9, IZUMO4, PCDHB3, UNK, HLA-DMB, HBS1L, ZFAND6, PRAF2, ZNF805, LRRC56, SLC4A3, DNMBP, KCNG4, ARHGEF40, GLIPR1, ACHE, LBX1, ARAP3, SULT1E1, EEF1D, FGF10,
OXLD1, MTCL1, SHISA6, ARHGAP39, PEX39, BCL2L12, PPP1R1A, ZNF750, MMP23B, LCN15, GLCE, NR1D2, GSDMD, OLFM4, CALHM3, PSME2, HTR1D, LRCH3, ERCC6L, ADAP1, LDB1, HEATR6, VSIR, FCGR3A, SEMA3D,
JTB, ACSF2, OARD1, RPRM, CSGALNACT1, MPP3, NUP188, SLC24A4, EIF2A, PFKFB4, METTL26, TPGS1, MTA2, CRACD, PSME3IP1, GNA13, EHD1, FAAP100, MSX2, PMAIP1, MZB1, SPATA24, EXD3, NAV1, TSPEAR,
MAGI2, ABRAXAS2, FANCD2, UBE2QL1, IDI1, EPHX1, VASH2, PLXND1, LRRC75A, ST14, FAM168A, USP35, ARL4C, GPC1, ALKBH5, NPDC1, KBTBD11, VSTM1, MAGEA4, TRH, SLC30A1, H3-3B, KLHL38, USP32, UBAP2L,
HBQ1, PDE6G, CIDEA, KRT78, AGAP2, FGF21, DUSP29, IER5L, SPATA16, HOXD12, LGALS2, GIPC2, NETO1, PPM1D, IL23R, ZNF268, CD164, COL22A1, LRBA, LRIG3, PLXNC1, GAB4, ASH2L, PEX10, TNFSF4,
BAD, PRSS57, HMGB2, METTL5, EXOG, LAMB1, KDM3B, PEAR1, KRTAP13-2, STON1, TESPA1, SETD3, CDPF1, MYL4, H2AP, MFSD8, REEP2, TMEM244, HEMK1, ATP5MK, RNF212, FAM9C, TRIM2, UNC93A, TOPORS,
TPBG, EME1, FIBCD1, RASGEF1C, FNDC9, PLPPR4, CDRT15, NAALADL1, PELI2, CENPB, BRI3BP, FAAP24, IDUA, DCT, UACA, PLCD1, NAF1, ADAMTS9, PTMS, RFX1, C1QL4, AUTS2, UROC1, USP31, HIGD2A,
SPATA7, SHC1, PRDM4, CFAP46, BMPR1A, PSD3, RTP5, RBFOX3, NDUFS7, TLE6, MSH6, IL17C, DDB2, ZFYVE27, C1QC, SNAP29, GATAD1, C3orf18, MPIG6B, PRSS12, KCNC1, IGSF10, CDK16, SMUG1, MAN2C1,
HOXC5, SLC2A2, AHI1, MIA3, DRC11, ACTA1, HSPB8, NPHS2, FGF1, C1orf94, INAVA, TRIM50, DIP2C, LIMD2, CENPX, CMTM7, VIPR2, EDA2R, ADAM8, WNT10A, IFT70B, MEIS3, MYH1, MUC22, EDRF1,
ARL14EP, FERMT3, EPHB2, AZGP1, GJC3, NHERF4, FBXO45, SPATA33, APOB, ACOT7, CAMSAP1, TMEM276, SFRP4, LSM14B, CFAP210, ARID1A, TBXT, CHDH, FAM185A, CYSTM1, VAT1L, INPP5F, PDPN, POLR2M, NOTCH2,
UQCC3, G2E3, PLP1, NANP, CYB5R1, SCCPDH, ZNF853, C9orf50, SNX25, CD276, FAM149A, C1QTNF8, CBX8, TERF2IP, EFHB, IRAG2, DEDD2, DYNC1I1, SOX21, HLX, ASB16, MSTN, HLA-DPA1, G3BP1, GNAT3,
HOXC10, DST, CANT1, RNF44, DSG4, ATAD3A, FBXW4, PHF1, TP53I3, PHIP, TMEM204, KANSL1L, PPM1L, C1orf53, PDK2, SERPINA9, CCDC180, SPG11, SLC35C1, TAS2R50, CEACAM4, TRIM25, MICAL2, PRSS8, IL15,
NME4, NEFH, LRRC24, ABCA10, IGDCC4, RHOBTB2, HSF4, CAMK1, HTATIP2, PUS1, OPTN, BHLHE22, NSDHL, RLN3, SLC49A3, FAM171A2, CCDC17, SIGMAR1, TEX22, TUBB1, ATP13A1, CACNA1C, DNM3, ZNF778, PASK,
PHF23, RHOD, TRIM61, NDUFS3, CARMIL1, UBXN6, ADAM15, CEMIP, RBM33, ZNF763, QRICH2, CREBZF, LIMK1, TSPAN3, THSD4, ZNF304, KCNQ2, TRIM9, PRR5, GABRA5, CAMKMT, GALNT4, C1QTNF12, ATOX1, EMSY,
ADPGK, TOR1A, BIN1, TAMALIN, SHANK1, GPR155, SLC30A9, HIBCH, LRRK1, AP5S1, WDR53, GSTO1, AFMID, PPT1, A1BG, NLRP5, EXOC2, TRAPPC14, PPP2R2B, S100A3, CEP63, SLC22A14, NHSL3, MESD, HEATR3,
LLGL2, NLRP6, CA2, COL4A3, ACSL5, RTP1, APPL1, NFE2L3, ZNF462, SLC6A11, SLC6A19, SIRT6, DEGS1, TAF4B, ZC3H7B, DKKL1, C19orf73, HRG, PADI2, CYRIA, ZNF672, FCGRT, CTDSPL, MTRF1, PIKFYVE,
GYG1, MOB3A, NOS3, FYCO1, KCNRG, GPR35, FOXQ1, IGF1R, RHBDF1, SLC30A3, SAXO4, ECE1, NME5, ECI1, ITPK1, KRTAP5-1, JPH3, SLC2A8, TFE3, CCDC13, IGSF5, PCM1, TESMIN, PPP1R9A, ASGR2,
KDR, HSPBAP1, SLC7A11, ADPRHL1, DBN1, GPX1, ASIC5, ZBTB39, HRH2, ALKAL2, SAP30L, TMEM201, CCDC88B, TNIK, GPX7, ZNF76, SLC16A6, LSS, PLS3, TMEM94, DNAH3, PRELID2, ZNF394, XXYLT1, NR2F6,
FADS1, SOHLH1, ARSD, TEDC1, CFAP77, CDK5RAP3, THBS1, FAM47C, STMN3, TWSG1, ARMS2, ARHGEF5, TYMP, TSPAN9, WDR13, NRG2, MROH6, MAGEF1, B3GNT4, TTLL2, RFTN1, LGALSL, PHLDB3, PDE8A, DIDO1,
FURIN, TMEM70, COA3, INTS13, TMEM43, C4BPA, SLC29A2, LEFTY1, CR1L, FLRT1, HERPUD1, ARX, PARP16, IRS2, LACC1, RHOF, DMTF1, COA4, CDIN1, GPR180, FREY1, DGKQ, SNX31, AQP5, MISP,
RTL1, FBXL15, MGAT1, PLEKHA6, MUC4, UNC79, KEAP1, CARD9, CLEC7A, ING2, EPO, COL4A4, MYEOV, STXBP2, CEP152, UBTD1, CFAP97D1, CCDC47, KCNMB4, LHCGR, BEND5, BRD7, SLC43A3, IFNA16, H2BC17,
OXCT2, ABCA2, DUSP7, SACK1E, SNCAIP, MIB1, MAB21L1, CD40LG, HNRNPLL, OPRL1, SCPEP1, SLC22A12, PHC1, ARG1, VWA5B2, NLGN4X, PYCR2, HEBP2, MFSD2A, SCAND1, GPAA1, PHGDH, SCRT2, TMEM59, REG1A,
PRLHR, GRK2, WDR62, NPM3, NECTIN4, ADAMTS18, PHLDB1, PRMT8, KMT5B, PRCC, CHRD, CCDC182, MICOS13, FBXO3, MTF1, ZBTB43, SPG7, SOX3, EN2, FSTL3, SACK1F, SLC39A14, NENF, TMEM278, KCNJ9,
HAPLN3, JPH1, FZD7, OSBPL10, AGPAT1, XPO7

Set: NB17
Link: https://depmap.org/portal/cell_line/ACH-002282
